PMC4141782-pone.0105522.s005.xls-SMAD5-Unnamed 1 SMAD5
Homo sapiens, Enrichr library Rummagene transcription factors

Study: PMC4141782
Set type: gene sets mined from supplementary tables of open-access papers
Resource: https://rummagene.com/

Genes (24):
- CALCOCO2 (calcium binding and coiled-coil domain 2)
- CDK17 (cyclin dependent kinase 17)
- BTRC (beta-transducin repeat containing E3 ubiquitin protein ligase)
- FOXP1 (forkhead box P1)
- SYTL2 (synaptotagmin like 2)
- GAB3 (GRB2 associated binding protein 3)
- CSAD (cysteine sulfinic acid decarboxylase)
- ATP8B1 (ATPase phospholipid transporting 8B1)
- GLCE (glucuronic acid epimerase)
- KCNE4 (potassium voltage-gated channel subfamily E regulatory subunit 4)
- AKT1S1 (AKT1 substrate 1)
- STON2 (stonin 2)
- CRIM1 (cysteine rich transmembrane BMP regulator 1)
- KLHL26 (kelch like family member 26)
- DHRS7B (dehydrogenase/reductase 7B)
- TMBIM4 (transmembrane BAX inhibitor motif containing 4)
- AP2A2 (adaptor related protein complex 2 subunit alpha 2)
- TBC1D19 (TBC1 domain family member 19)
- BAZ2B (bromodomain adjacent to zinc finger domain 2B)
- RAPH1 (Ras association (RalGDS/AF-6) and pleckstrin homology domains 1)
- LAMA3 (laminin subunit alpha 3)
- MYO3B (myosin IIIB)
- PILRB (paired immunoglobin like type 2 receptor beta)
- NOS1AP (nitric oxide synthase 1 adaptor protein)
